# TBL1Y

Organism: Homo sapiens
Source: Enrichr library BioPlex 2017
Set type: proteins that physically interact with the named protein or belong to its complex
Resource: http://bioplex.hms.harvard.edu/

Genes (26):
NCOR1, CCT3, TBL1XR1, DNAJB4, INTS6, HDAC3, MAP3K7, TUBA4A, TUBB8, TBL1X, CCT7, CCT2, CCT5, NCOR2, CCT6A, LRIF1, GPS2, TAB1, CCT4, FBXL18, CCT6B, CAPN15, DNAJB1, WDR36, CHD8,
TCP1
